Organism: Homo sapiens
Source: miEAA, miRPathDB GO Biological process mature

microRNAs (4):
- hsa-miR-133b
- hsa-miR-5681a
- hsa-miR-125a-5p
- hsa-miR-624-3p

microRNA set: cerebral cortex radially oriented cell migration
